cilium organization
Danio rerio, FishEnrichr library Phenotype GeneRIF Predicted zscore

Set type: genes predicted for the term from their co-expression with genes already linked to it

Genes (58):
ahi1, aldh1a2, aspm, aurka, casp2, cdc14aa, cdc25b, cdh1, cdk2, cdkl1, cep72, cetn4, cfap298, cfap53, cftr, cyp11a1.2, daw1, dhrs9, dmrt1, dnaaf4, drc4, dzip1l, ehd1b, elavl2, esco2,
foxj1a, gsdf, hmmr, ift56, ift88, irag2, kif11, kif17, mmp9, mustn1a, ncaph, ncln, nusap1, oc90, odad3, ofd1, pgr, piwil1, plk1, prok2, racgap1, rnf213a, ruvbl2, sass6, slc2a10,
stk36, sycp1, tmem67, top2a, ttk, ttll3, uhrf1, znf574
